Organism: Homo sapiens
Source: Enrichr library DisGeNET
Set type: genes associated with a disease
Resource: https://www.disgenet.org

Genes (88):
- AHI1 (Abelson helper integration site 1)
- APOB (apolipoprotein B)
- ATXN7 (ataxin 7)
- BAX (BCL2 associated X, apoptosis regulator)
- BBS1 (Bardet-Biedl syndrome 1)
- BBS2 (Bardet-Biedl syndrome 2)
- BBS4 (Bardet-Biedl syndrome 4)
- BCL2 (BCL2 apoptosis regulator)
- BDNF (brain derived neurotrophic factor)
- C1QTNF5 (C1q and TNF related 5)
- C3 (complement C3)
- CCL2 (C-C motif chemokine ligand 2)
- CD36 (CD36 molecule (CD36 blood group))
- CEP164 (centrosomal protein 164)
- CERKL (CERK like autophagy regulator)
- CFAP418 (cilia and flagella associated protein 418)
- CFB (complement factor B)
- CFH (complement factor H)
- CLN5 (CLN5 lysosomal BMP synthase)
- CLN6 (CLN6 transmembrane ER protein)
- CLU (clusterin)
- CNTF (ciliary neurotrophic factor)
- CP (ceruloplasmin)
- CRX (cone-rod homeobox)
- CRYGC (crystallin gamma C)
- CTSD (cathepsin D)
- CX3CR1 (C-X3-C motif chemokine receptor 1)
- CYP4V2 (cytochrome P450 family 4 subfamily V member 2)
- DMD (dystrophin)
- FKRP (fukutin related protein)
- FKTN (fukutin)
- FTL (ferritin light chain)
- GDNF (glial cell derived neurotrophic factor)
- GNB5 (G protein subunit beta 5)
- GNPTAB (N-acetylglucosamine-1-phosphate transferase subunits alpha and beta)
- HGSNAT (heparan-alpha-glucosaminide N-acetyltransferase)
- HSD17B10 (hydroxysteroid 17-beta dehydrogenase 10)
- IFT172 (intraflagellar transport 172)
- IFT80 (intraflagellar transport 80)
- IMPDH1 (inosine monophosphate dehydrogenase 1)
- KCNJ10 (potassium inwardly rectifying channel subfamily J member 10)
- LAMA1 (laminin subunit alpha 1)
- LARGE1 (LARGE xylosyl- and glucuronyltransferase 1)
- LMNA (lamin A/C)
- LZTFL1 (leucine zipper transcription factor like 1)
- MFRP (membrane frizzled-related protein)
- MIR204 (microRNA 204)
- MKKS (MKKS centrosomal shuttling protein)
- MTTP (microsomal triglyceride transfer protein)
- NMNAT1 (nicotinamide nucleotide adenylyltransferase 1)
- NOS3 (nitric oxide synthase 3)
- NPHP1 (nephrocystin 1)
- NR2E3 (nuclear receptor subfamily 2 group E member 3)
- NRL (neural retina leucine zipper)
- OFD1 (OFD1 centriole and centriolar satellite protein)
- OPA1 (OPA1 mitochondrial dynamin like GTPase)
- PANK2 (pantothenate kinase 2)
- PDE6B (phosphodiesterase 6B)
- PEX7 (peroxisomal biogenesis factor 7)
- PHYH (phytanoyl-CoA 2-hydroxylase)
- PITPNM1 (phosphatidylinositol transfer protein membrane associated 1)
- POMGNT1 (protein O-linked mannose N-acetylglucosaminyltransferase 1 (beta 1,2-))
- POMK (protein O-mannose kinase)
- POMT1 (protein O-mannosyltransferase 1)
- POMT2 (protein O-mannosyltransferase 2)
- PRPF3 (pre-mRNA processing factor 3)
- PRPF4 (pre-mRNA splicing tri-snRNP complex factor PRPF4)
- PRPF8 (pre-mRNA processing factor 8)
- RAX2 (retina and anterior neural fold homeobox 2)
- RDH12 (retinol dehydrogenase 12)
- RGR (retinal G protein coupled receptor)
- RHO (rhodopsin)
- RPE65 (retinoid isomerohydrolase RPE65)
- RPGR (retinitis pigmentosa GTPase regulator)
- RPGRIP1L (RPGRIP1 like)
- RRH (retinal pigment epithelium-derived rhodopsin homolog)
- RS1 (retinoschisin 1)
- SDCCAG8 (SHH signaling and ciliogenesis regulator SDCCAG8)
- SLC19A2 (solute carrier family 19 member 2)
- SLC1A1 (solute carrier family 1 member 1)
- SLC7A14 (solute carrier family 7 member 14)
- SOD1 (superoxide dismutase 1)
- SUMF1 (sulfatase modifying factor 1)
- TMEM67 (transmembrane protein 67)
- TPP1 (tripeptidyl peptidase 1)
- TTC21B (tetratricopeptide repeat domain 21B)
- TULP1 (TUB like protein 1)
- WRN (WRN RecQ like helicase)

Set: Retinal Degeneration
